Organism: Homo sapiens
Source: Harmonizome dataset Pathway Commons Protein-Protein Interactions
Set type: interacting protein
Association: protein-protein associations from low-throughput or high-throughput protein-protein interaction data
Measurement: association by data aggregation

Genes (237):
AASS, ABCB7, ACOT8, ACTL6A, ADRB2, AGPS, AKAP8, AKAP8L, ALDH18A1, ALDH1B1, ARF4, ARHGEF2, ARL1, ASS1, ATP1A1, ATP2A2, ATP5F1C, ATP5MF, BCR, C1QBP, CCN1, CCT2, CCT3, CCT4, CCT5,
CCT6A, CCT8, CDK1, CDV3, CEPT1, CHD4, CHTF18, COPG1, COPG2, CSE1L, DDX1, DDX20, DDX3X, DDX52, DHX15, DIMT1, DNAJA2, DNAJA3, DNAJB6, DPM1, DYNC1H1, EDF1, EEF1G, EFTUD2, EIF3E,
EIF3I, EIF4A1, EIF4ENIF1, ELP1, EP400, ERCC3, ETFA, FANCD2, FBL, FBXW7, FBXW8, GANAB, GCDH, GCN1, GTF2I, GTF3C1, GTF3C2, GTF3C3, GTF3C4, H2BC13, HACL2, HADHB, HASPIN, HDAC1, HDAC2,
HELLS, HIGD1A, HNRNPA0, HNRNPF, HNRNPK, HSPB1, HSPD1, HSPH1, HUWE1, IDH3A, IDH3B, IGF2BP1, IGF2BP2, IPO13, IPO4, IPO7, IPO9, IQGAP2, IQGAP3, IRAK1, IRS4, KPNA2, KPNA4, KPNB1, LMNA,
LONP1, LRPPRC, MAPKAP1, MARS1, MAX, MCM7, MMS19, MOGS, MRPS22, MRPS34, MSH2, MSH3, MSH6, MYBBP1A, MYC, MYO5C, MYO9A, MYO9B, NDUFA5, NDUFA8, NDUFS1, NDUFS2, NDUFS3, NEK9, NONO,
NOP56, NUCLEOLIN, NUP133, NUP153, OAT, P4HA1, PCBP1, PELO, PLK1, PLOD3, POLD1, POLE, POLR2A, POLR2B, PPP1CA, PPP1R12A, PPP6C, PPT1, PQBP1, PRKDC, PRPF6, PSMA1, PSMA2, PSMA3, PSMA4,
PSMA5, PSMA7, PSMB1, PSMB3, PSMB4, PSMB5, PSMC1, PSMC2, PSMC3, PSMC4, PSMC6, PSMD2, PSMD3, PSMD4, PSME4, PTGES2, PTPN14, RAB8A, RAF1, RANBP2, RFC2, RFC3, RFC5, RNGTT, RNH1,
RPN1, RPN2, RPP30, RUVBL1, RUVBL2, SARS1, SBDS, SCP2, SEC61A1, SHOC2, SKP1, SLC25A1, SLC25A11, SLC25A12, SLC25A13, SLIT2, SMARCA5, SMARCC1, SMC2, SMC4, SNRNP200, SPR, SPTLC1, SQOR, SQSTM1,
SSR4, SUCLG1, SUGP1, TAF1, TCP1, TIMM44, TMPO, TOMM20, TOMM22, TOMM5, TOMM6, TOMM7, TOMM70, TOP1, TOP2A, TRIM28, TRMT1L, TRRAP, TTC27, TUBA4A, TUBG1, TUBGCP2, U2SURP, UBE3C, UBR2,
WDR77, XPO1, XPO5, XPOT, XRCC5, XRCC6, XRN1, YWHAB, YWHAE, YWHAQ, ZNF121, ZNF281

Gene set: IDH3G
isocitrate dehydrogenase 3 (NAD+) gamma. Isocitrate dehydrogenases catalyze the oxidative decarboxylation of isocitrate to 2-oxoglutarate. These enzymes belong to two distinct subclasses, one of which utilizes NAD(+) as the electron acceptor and the other NADP(+). Five isocitrate dehydrogenases have been reported: three NAD(+)-dependent isocitrate dehydrogenases, which localize to the mitochondrial matrix, and two NADP(+)-dependent isocitrate dehydrogenases, one of which is mitochondrial and the other predominantly cytosolic. NAD(+)-dependent isocitrate dehydrogenases catalyze the allosterically regulated rate-limiting step of the tricarboxylic acid cycle. Each isozyme is a heterotetramer that is composed of two alpha subunits, one beta subunit, and one gamma subunit. The protein encoded by this gene is the gamma subunit of one isozyme of NAD(+)-dependent isocitrate dehydrogenase. This gene is a candidate gene for periventricular heterotopia. Several alternatively spliced transcript variants of this gene have been described, but only some of their full length natures have been determined. [provided by RefSeq, Jul 2008] (NCBI Entrez Gene Database, 3421)
Link: http://www.ncbi.nlm.nih.gov/gene/3421
